spliceosomal tri-snRNP complex assembly
Caenorhabditis elegans, Gene Ontology annotations

The formation of a tri-snRNP complex containing U4 and U6 (or U4atac and U6atac) snRNAs and U5 snRNAs and associated proteins. This includes reannealing of U4 and U6 (or U4atac and U6atac) snRNAs released from previous rounds of splicing to reform the U4/U6 snRNP (or U4atac/U6atac snRNP) as well as the subsequent association of the U5 snRNP with the U4/U6 snRNP (or U4atac/U6atac snRNP) to form a tri-snRNP that is ready to reassemble into another spliceosome complex.

Identifier: GO:0000244
Synonyms: assembly of spliceosomal tri-snRNP; spliceosomal tri-snRNP assembly
Parent terms: is a spliceosomal snRNP assembly
Aspect: biological process
Evidence codes: IBA biological aspect of ancestor; IEA electronic annotation

Genes annotated directly (4):
- prp-6 (Pre-mRNA-processing factor 6): involved in, IBA
- prp-31 (U4/U6 small nuclear ribonucleoprotein Prp31): involved in, IEA
- B0205.15 (ncRNA): involved in, IEA
- teg-1 (GYF domain-containing protein): involved in, IBA
